Organism: Rattus norvegicus
Source: Alliance of Genome Resources disease annotations
Evidence codes: IDA direct assay; IEA electronic annotation

Associated genes (1):
- Pth (parathyroid hormone): implicated via orthology, IEA based on PTH (Hsa) | implicated, IDA PMID:23548309

Further genes annotated to more specific terms (4):
Golgb1, Kl, Fgf23, Galnt3

Disease: hyperphosphatemia
A phosphorus metabolism disease characterized by hyperphosphatemia and abnormal deposits of phosphate and calcium in joints and soft tissues, results from abnormal phosphorus metabolism and has material basis in mutations in the FGF23, GALNT3 or KL gene.
Identifier: DOID:0050459
Synonyms: hyperphosphatemias
Parent terms: is a phosphorus metabolism disease
Child terms with annotated genes: hyperphosphatemic familial tumoral calcinosis (4)
